Set: SKMEL30_SKIN
Species: Homo sapiens
Database: Harmonizome dataset CCLE Cell Line Proteomics
Description: Cutaneous Melanoma cell line (Cancer Cell Line Encyclopedia)
Link: https://depmap.org/portal/cell_line/SKMEL30_SKIN
Set type: cell line
Association: gene-cell line associations by differential expression of genes across cell lines
Measurement: protein expression by mass spectrometry

Genes (325):
CHMP6 KIF22 LPXN CLEC16A PEG10 PTRHD1 NEURL4 TSPO FAT1 PHACTR2 BCL3 EPHA6 MPC1 CHEK1 P3H4 MSANTD2 PADI2 RAB19 CCNK ZWINT PPP1CB HECTD4 LDLR PEX5 PRPF38A
SLAIN2 LRATD2 VRK3 ARL8A ITPKC ACAA2 RUNX1 LRCH4 SNRPA1 FBXO6 PLP1 CEP170 PTK2B PTPRS GPHRB MLKL ZFYVE26 NSUN2 HSPA1L PPP1R13B ATXN7L3B PRCC PPP1R16A CDK4 SCCPDH
MAP9 CASP6 MANBA ZGPAT SDC4 TAF15 SACK1G FZD2 HDDC3 PTBP1 CDC42 ECSIT DHRS7B PSMA3 PRKCA TOM1 EPHA2 HLA-A FTSJ1 NCKIPSD SALL1 PRPF38B SLC25A22 DOCK7 SYNCRIP
CPNE8 RPE SLC44A2 HLA-B GPRC5A CPNE1 PLD2 ATXN1 HOMER2 POLDIP2 PEX19 NECTIN4 SACS GOLPH3 FXR1 SLC25A3 SMC3 BRD2 GLCCI1 MFAP3 PPCDC DEFA6 NUDC LDHD MYO18A
THADA MIA2 CERS5 CCL14 SSB DNAJC2 LRP4 ITGA6 MSI2 CACTIN ITGA4 LACTB2 SH3GLB2 PEX6 CAPG CA1 RNASET2 TMEM245 TFPI2 BCL2L12 DAPK1 PGRMC1 TOMM40L UPRT PPT2
NECTIN1 THOC1 KLF5 AUH HLA-DRA ZRANB2 HMGCS2 DDIT3 TUBA3C SLC6A6 RDH13 BET1L ZFPM1 MTSS1 BOLA3 FAM171A2 BRCA2 DDX5 RRAS RASA2 CAST IRAK1 ATP11C SGO2 EEF1A1
PRR12 MBD2 FKBPL DBT ZDHHC3 UBA52 DECR1 FGF2 MPHOSPH8 ZFP64 RPL12 HPS6 CDC42BPG DIPK2A UBXN7 TRMT13 AKR1B15 PTK2 NOL3 MED12 ITFG2 CDC25C KIF3A LGALS1 H1-3
EP300 MICAL3 RUBCN EMD KAT7 TOMM7 ZNF592 ABLIM2 BCR PHB1 CHD8 MED31 NAA35 CTSA CIB1 DCTN2 FKBP8 BACC1 PKP1 LRRFIP2 HPF1 MTHFD1 TEX30 IVNS1ABP TRIT1
NUP98 ORC5 EIF5B DGKD ZKSCAN4 ABL1 ANKIB1 SMARCA5 AP3D1 RHOJ DROSHA DNAJC7 NBEAL2 LRRC8E TMED9 TFAP4 CAMKMT RPAIN LIMD2 TTC5 SHTN1 BGN MAPRE3 CRIP2 PATJ
UBASH3A IFI30 ATAD3B PIEZO1 RABIF SDSL HMBS OCIAD2 ALDH2 CEL SNRNP70 PEX16 DSG2 C7orf25 DBR1 VPS26B CORO1C TENM2 LGALS3 ENTR1 EPB41L1 ERI1 ATP23 TAF6L GDPD3
NDUFA11 BICDL2 SCN11A CTBP2 TRAPPC10 MAP2K4 LYRM4 TPD52L2 SLC35A1 MPHOSPH6 NCKAP1 PARG ERCC5 PPIG MYOF TOMM5 FIP1L1 SFN XPNPEP3 BIRC2 HABP2 CENPF SPNS1 AJUBA POP1
MZB1 MAP4K4 UCK1 ZMYM3 CRYBG1 SRRT USP11 PRRC2A EIF4A3 XXYLT1 MTMR12 TLR3 RAD21 CSDE1 PABPC4 POLA1 CCDC186 DPH5 SH2B1 ACADM KIAA1217 PRPF31 PSMD2 GBA2 CDCA8
STAM STAU2 RTL8C BLOC1S5 ID1 NFKBIE PTCD2 RGS3 KIAA1143 STK38L EPS8L2 NLN PET100 CRACDL FHL1 AFF1 TBC1D5 STIM1 SHCBP1 KANSL1 FBXO7 TTC39B ANO10 GBP2 ATP5F1B
